copper ion transmembrane transporter activity (GO:0005375)
Mus musculus, miEAA, GO Annotations indirect mature

microRNAs (40):
- mmu-miR-1193-5p
- mmu-miR-124-3p
- mmu-miR-132-3p
- mmu-miR-15a-5p
- mmu-miR-1839-5p
- mmu-miR-1967
- mmu-miR-1b-5p
- mmu-miR-212-3p
- mmu-miR-297a-5p
- mmu-miR-298-5p
- mmu-miR-324-3p
- mmu-miR-329-3p
- mmu-miR-34b-5p
- mmu-miR-362-3p
- mmu-miR-379-5p
- mmu-miR-425-5p
- mmu-miR-466b-3p
- mmu-miR-466c-3p
- mmu-miR-466d-5p
- mmu-miR-466f-3p
- mmu-miR-466i-3p
- mmu-miR-466i-5p
- mmu-miR-466k
- mmu-miR-466l-5p
- mmu-miR-466m-3p
- mmu-miR-466n-5p
- mmu-miR-466o-3p
- mmu-miR-466p-3p
- mmu-miR-467f
- mmu-miR-541-5p
- mmu-miR-582-5p
- mmu-miR-669a-5p
- mmu-miR-669f-3p
- mmu-miR-669f-5p
- mmu-miR-669l-5p
- mmu-miR-669p-5p
- mmu-miR-709
- mmu-miR-804
- mmu-miR-881-3p
- mmu-miR-9-5p
